Organism: Homo sapiens
Source: DGIdb

Targets (13):
- CTNNB1 (catenin beta 1): DTC
- NPSR1 (neuropeptide S receptor 1): DTC
- THRB (thyroid hormone receptor beta): DTC
- BAZ2B (bromodomain adjacent to zinc finger domain 2B): DTC
- XBP1 (X-box binding protein 1): DTC
- EHMT2 (euchromatic histone lysine methyltransferase 2): DTC
- ATM (ATM serine/threonine kinase): DTC
- HTT (huntingtin): DTC
- KDM4E (lysine demethylase 4E): DTC
- AR (androgen receptor): DTC
- NLRP1 (NLR family pyrin domain containing 1): DTC
- POLB (DNA polymerase beta): DTC
- MAPT (microtubule associated protein tau): DTC

Compound: DITHIAZANINE IODIDE
